Compound: WAY-643782
Species: Homo sapiens
Database: Probes & Drugs

Targets (6):
- ALDH1A1 (aldehyde dehydrogenase 1 family member A1): biochemical pActivity 4.6
- MAPT (microtubule associated protein tau): biochemical pActivity 4.5
- NPC1 (NPC intracellular cholesterol transporter 1): biochemical pActivity 5.45
- NPSR1 (neuropeptide S receptor 1): biochemical pActivity 4.9
- RAB9A (RAB9A, member RAS oncogene family): biochemical pActivity 5.5
- RORC (RAR related orphan receptor C): biochemical pActivity 4.45
